# Cough

Organism: Homo sapiens
Source: Human Phenotype Ontology gene annotations

A sudden, audible expulsion of air from the lungs through a partially closed glottis, preceded by inhalation.

Genes with this phenotype in their diseases (118):
- CCDC39 (coiled-coil domain 39 molecular ruler complex subunit): primary ciliary dyskinesia 14 (OMIM:613807, 9/9)
- STAT3 (signal transducer and activator of transcription 3): Autosomal dominant hyper-IgE syndrome due to STAT3 deficiency (ORPHA:2314, frequent)
- IL2RG (interleukin 2 receptor subunit gamma): T-B+NK- severe combined immunodeficiency due to gamma chain deficiency (ORPHA:276, frequent)
- NOS1 (nitric oxide synthase 1): Idiopathic achalasia (ORPHA:930, frequent)
- IL17RC (interleukin 17 receptor C): Chronic mucocutaneous candidiasis (ORPHA:1334, occasional)
- BMPR2 (bone morphogenetic protein receptor type 2): pulmonary hypertension, primary, 1 (OMIM:178600, 1/1)
- DNAI2 (dynein axonemal intermediate chain 2): primary ciliary dyskinesia 9 (OMIM:612444)
- HLA-DPB1 (major histocompatibility complex, class II, DP beta 1): Granulomatosis with polyangiitis (ORPHA:900, frequent); Chronic beryllium disease (ORPHA:133, frequent)
- ACAT1 (acetyl-CoA acetyltransferase 1): Beta-ketothiolase deficiency (ORPHA:134, frequent)
- SCNN1A (sodium channel epithelial 1 subunit alpha): Generalized pseudohypoaldosteronism type 1 (ORPHA:171876, occasional)
- LRRC8A (leucine rich repeat containing 8 VRAC subunit A): Autosomal non-syndromic agammaglobulinemia (ORPHA:33110, very frequent)
- MT-CYB (mitochondrially encoded cytochrome b): Histiocytoid cardiomyopathy (ORPHA:137675, occasional)
- BLNK (B cell linker): Autosomal non-syndromic agammaglobulinemia (ORPHA:33110, very frequent)
- TERC (telomerase RNA component): interstitial lung disease 2 (OMIM:178500); Idiopathic pulmonary fibrosis (ORPHA:2032, frequent)
- TSC1 (TSC complex subunit 1): Lymphangioleiomyomatosis (ORPHA:538, very frequent)
- BTNL2 (butyrophilin like 2): Sarcoidosis (ORPHA:797, frequent)
- SFTPC (surfactant protein C): interstitial lung disease 2 (OMIM:178500); surfactant metabolism dysfunction, pulmonary, 2 (OMIM:610913, 8/14); Idiopathic pulmonary fibrosis (ORPHA:2032, frequent)
- POMT1 (protein O-mannosyltransferase 1): POMT1-related limb-girdle muscular dystrophy R11 (ORPHA:86812, occasional)
- FDXR (ferredoxin reductase): multiple mitochondrial dysfunctions syndrome 9B (OMIM:620887, 1/1)
- CFAP52 (cilia and flagella associated protein 52): visceral heterotaxy 10 (OMIM:619607, 1/1)
- SERPINA1 (serpin family A member 1): alpha 1-antitrypsin deficiency (OMIM:613490, 1/1)
- UNC13A (unc-13 homolog A): neurodevelopmental disorder with hypotonia, epilepsy, and absent speech (OMIM:621455, 1/1)
- DNAAF6 (dynein axonemal assembly factor 6): ciliary dyskinesia, primary, 36, X-linked (OMIM:300991, 4/4)
- ATP11A (ATPase phospholipid transporting 11A): Idiopathic pulmonary fibrosis (ORPHA:2032, frequent)
- WFDC2 (WAP four-disulfide core domain 2): bronchiectasis and nasal polyposis (OMIM:620984, 9/9)
- HLA-DPA1 (major histocompatibility complex, class II, DP alpha 1): Granulomatosis with polyangiitis (ORPHA:900, frequent)
- MUC5B (mucin 5B, oligomeric mucus/gel-forming): interstitial lung disease 2 (OMIM:178500); Idiopathic pulmonary fibrosis (ORPHA:2032, frequent)
- LAMP2 (lysosome associated membrane protein 2): Danon disease (ORPHA:34587, frequent)
- FARSA (phenylalanyl-tRNA synthetase subunit alpha): Rajab interstitial lung disease with brain calcifications 2 (OMIM:619013, 1/1)
- PRTN3 (proteinase 3): Granulomatosis with polyangiitis (ORPHA:900, frequent)
- WAS (WASP actin nucleation promoting factor): Wiskott-Aldrich syndrome (OMIM:301000, 1/1)
- CYBB (cytochrome b-245 beta chain): granulomatous disease, chronic, X-linked (OMIM:306400, 1/1)
- ATL3 (atlastin GTPase 3): Hereditary sensory and autonomic neuropathy type 1 (ORPHA:36386, occasional)
- LRRC56 (leucine rich repeat containing 56): ciliary dyskinesia, primary, 39 (OMIM:618254, 2/2)
- TGFBR2 (transforming growth factor beta receptor 2): Squamous cell carcinoma of the esophagus (ORPHA:99977, frequent)
- CSF2RA (colony stimulating factor 2 receptor subunit alpha): Hereditary pulmonary alveolar proteinosis (ORPHA:264675, occasional)
- IKZF1 (IKAROS family zinc finger 1): Stevens-Johnson syndrome (ORPHA:36426, occasional)
- ODAD3 (outer dynein arm docking complex subunit 3): primary ciliary dyskinesia 30 (OMIM:616037)
- RTEL1 (regulator of telomere elongation helicase 1): Idiopathic pulmonary fibrosis (ORPHA:2032, frequent)
- HLA-B (major histocompatibility complex, class I, B): Giant cell arteritis (ORPHA:397, occasional); Stevens-Johnson syndrome (ORPHA:36426, occasional)
- IGLL1 (immunoglobulin lambda like polypeptide 1): Autosomal non-syndromic agammaglobulinemia (ORPHA:33110, very frequent)
- CCDC40 (coiled-coil domain 40 molecular ruler complex subunit): primary ciliary dyskinesia 15 (OMIM:613808, 35/35)
- HLA-DRB1 (major histocompatibility complex, class II, DR beta 1): Giant cell arteritis (ORPHA:397, occasional); Sarcoidosis (ORPHA:797, frequent); Autoimmune pulmonary alveolar proteinosis (ORPHA:747, occasional); 1 more
- SPI1 (Spi-1 proto-oncogene): Autosomal non-syndromic agammaglobulinemia (ORPHA:33110, very frequent)
- TSC2 (TSC complex subunit 2): Lymphangioleiomyomatosis (ORPHA:538, very frequent)
- SPTLC1 (serine palmitoyltransferase long chain base subunit 1): Hereditary sensory and autonomic neuropathy type 1 (ORPHA:36386, occasional)
- RFC1 (replication factor C subunit 1): cerebellar ataxia with neuropathy and bilateral vestibular areflexia syndrome (OMIM:614575, 29/66)
- DNASE1L3 (deoxyribonuclease 1L3): Hypocomplementemic urticarial vasculitis (ORPHA:36412, frequent)
- EPOR (erythropoietin receptor): Primary familial and congenital erythrocytosis (ORPHA:90042, occasional)
- FAM13A (family with sequence similarity 13 member A): Idiopathic pulmonary fibrosis (ORPHA:2032, frequent)
- DPP9 (dipeptidyl peptidase 9): Idiopathic pulmonary fibrosis (ORPHA:2032, frequent)
- ITPR3 (inositol 1,4,5-trisphosphate receptor type 3): immunodeficiency 133 (OMIM:621254, 2/2)
- DLEC1 (DLEC1 cilia and flagella associated protein): Squamous cell carcinoma of the esophagus (ORPHA:99977, frequent)
- PRIM1 (DNA primase subunit 1): primordial dwarfism-immunodeficiency-lipodystrophy syndrome (OMIM:620005, 1/5)
- COPA (coat protein complex I subunit alpha): autoimmune interstitial lung disease-arthritis syndrome (OMIM:616414, 2/9)
- CD4 (CD4 molecule): Whipple disease (ORPHA:3452, occasional)
- PTPN22 (protein tyrosine phosphatase non-receptor type 22): Giant cell arteritis (ORPHA:397, occasional); Granulomatosis with polyangiitis (ORPHA:900, frequent)
- AAAS (aladin WD repeat nucleoporin): Triple A syndrome (ORPHA:869, frequent)
- DRC4 (dynein regulatory complex subunit 4): primary ciliary dyskinesia 33 (OMIM:616726)
- TRAF3IP2 (TRAF3 interacting protein 2): Chronic mucocutaneous candidiasis (ORPHA:1334, occasional)
- DNAH11 (dynein axonemal heavy chain 11): primary ciliary dyskinesia 7 (OMIM:611884, 2/2)
- CLEC7A (C-type lectin domain containing 7A): Chronic mucocutaneous candidiasis (ORPHA:1334, occasional)
- PARN (poly(A)-specific ribonuclease): Idiopathic pulmonary fibrosis (ORPHA:2032, frequent); pulmonary fibrosis and/or bone marrow failure, Telomere-related, 4 (OMIM:616371)
- TFG (trafficking from ER to golgi regulator): Hereditary motor and sensory neuropathy, Okinawa type (ORPHA:90117, very frequent)
- HLA-DQB1 (major histocompatibility complex, class II, DQ beta 1): Idiopathic achalasia (ORPHA:930, frequent)
- ERBB2 (erb-b2 receptor tyrosine kinase 2): Adenocarcinoma of the oesophagus and oesophagogastric junction (ORPHA:99976, frequent)
- LPIN2 (lipin 2): Majeed syndrome (ORPHA:77297, occasional)
- DSP (desmoplakin): Idiopathic pulmonary fibrosis (ORPHA:2032, frequent)
- FOCAD (focadhesin): liver disease, severe congenital (OMIM:619991, 2/14)
- TERT (telomerase reverse transcriptase): interstitial lung disease 2 (OMIM:178500); Idiopathic pulmonary fibrosis (ORPHA:2032, frequent); pulmonary fibrosis and/or bone marrow failure, Telomere-related, 1 (OMIM:614742, 44/51)
- CD79B (CD79b molecule): Autosomal non-syndromic agammaglobulinemia (ORPHA:33110, very frequent)
- NHEJ1 (non-homologous end joining factor 1): Cernunnos-XLF deficiency (OMIM:611291, 1/1)
- COL4A5 (collagen type IV alpha 5 chain): X-linked Alport syndrome-diffuse leiomyomatosis (ORPHA:1018, occasional)
- CTLA4 (cytotoxic T-lymphocyte associated protein 4): Granulomatosis with polyangiitis (ORPHA:900, frequent)
- SLC41A1 (solute carrier family 41 member 1): nephronophthisis-like nephropathy 2 (OMIM:619468, 2/2)
- AGR2 (anterior gradient 2, protein disulphide isomerase family member): respiratory infections, recurrent, and failure to thrive with or without diarrhea (OMIM:620233, 4/13)
- SFTPA1 (surfactant protein A1): interstitial lung disease 1 (OMIM:619611, 2/4); Idiopathic pulmonary fibrosis (ORPHA:2032, frequent)
- GMPPA (GDP-mannose pyrophosphorylase A): Triple A syndrome (ORPHA:869, frequent)
- RNF6 (ring finger protein 6): Squamous cell carcinoma of the esophagus (ORPHA:99977, frequent)
- TCF3 (transcription factor 3): Autosomal non-syndromic agammaglobulinemia (ORPHA:33110, very frequent)
- IGHM (immunoglobulin heavy constant mu): Autosomal non-syndromic agammaglobulinemia (ORPHA:33110, very frequent)
- SFTPA2 (surfactant protein A2): interstitial lung disease 2 (OMIM:178500); Idiopathic pulmonary fibrosis (ORPHA:2032, frequent)
- TRAPPC11 (trafficking protein particle complex subunit 11): Triple A syndrome (ORPHA:869, frequent)
- PANK2 (pantothenate kinase 2): Classic pantothenate kinase-associated neurodegeneration (ORPHA:216866, occasional)
- DNAAF19 (dynein axonemal assembly factor 19): primary ciliary dyskinesia 17 (OMIM:614679)
- P4HA2 (prolyl 4-hydroxylase subunit alpha 2): Giant cell arteritis (ORPHA:397, occasional)
- SCNN1B (sodium channel epithelial 1 subunit beta): Generalized pseudohypoaldosteronism type 1 (ORPHA:171876, occasional)
- SLC13A1 (solute carrier family 13 member 1): hyposulfatemia with skeletal dysplasia (OMIM:621654, 1/1)
- IFT140 (intraflagellar transport 140): Cranioectodermal dysplasia 5 (OMIM:621180, 1/1)
- BAP1 (BRCA1 associated deubiquitinase 1): Pleural mesothelioma (ORPHA:50251, frequent)
- ABCA3 (ATP binding cassette subfamily A member 3): Idiopathic pulmonary fibrosis (ORPHA:2032, frequent); interstitial lung disease due to ABCA3 deficiency (OMIM:610921)
- EIF2AK4 (eukaryotic translation initiation factor 2 alpha kinase 4): pulmonary venoocclusive disease 2 (OMIM:234810)
- COL4A6 (collagen type IV alpha 6 chain): X-linked Alport syndrome-diffuse leiomyomatosis (ORPHA:1018, occasional)
- SCNN1G (sodium channel epithelial 1 subunit gamma): Generalized pseudohypoaldosteronism type 1 (ORPHA:171876, occasional)
- CRLF1 (cytokine receptor like factor 1): Idiopathic achalasia (ORPHA:930, frequent)
- MAP2K1 (mitogen-activated protein kinase kinase 1): Langerhans cell histiocytosis (ORPHA:389, frequent)
- STN1 (STN1 subunit of CST complex): Idiopathic pulmonary fibrosis (ORPHA:2032, frequent)
- ATL1 (atlastin GTPase 1): Hereditary sensory and autonomic neuropathy type 1 (ORPHA:36386, occasional)
- PIK3CD (phosphatidylinositol-4,5-bisphosphate 3-kinase catalytic subunit delta): Autosomal non-syndromic agammaglobulinemia (ORPHA:33110, very frequent)
- DNAH9 (dynein axonemal heavy chain 9): ciliary dyskinesia, primary, 40 (OMIM:618300, 4/4)
- FEM1B (fem-1 homolog B): neurodevelopmental disorder with behavioral, ear, and skeletal abnormalities (OMIM:621263, 1/1)
- MARS1 (methionyl-tRNA synthetase 1): severe early-onset pulmonary alveolar proteinosis due to MARS deficiency (OMIM:615486, 7/29)
- HLA-DQA1 (major histocompatibility complex, class II, DQ alpha 1): Idiopathic achalasia (ORPHA:930, frequent)
- SP110 (SP110 nuclear body protein): Hepatic veno-occlusive disease-immunodeficiency syndrome (ORPHA:79124, frequent)
- WWOX (WW domain containing oxidoreductase): Squamous cell carcinoma of the esophagus (ORPHA:99977, frequent)
- SPTLC2 (serine palmitoyltransferase long chain base subunit 2): Hereditary sensory and autonomic neuropathy type 1 (ORPHA:36386, occasional)
- NRAS (NRAS proto-oncogene, GTPase): Langerhans cell histiocytosis (ORPHA:389, frequent)
- IRF4 (interferon regulatory factor 4): Whipple disease (ORPHA:3452, occasional)
- IL17F (interleukin 17F): Chronic mucocutaneous candidiasis (ORPHA:1334, occasional)
- PIK3R1 (phosphoinositide-3-kinase regulatory subunit 1): Autosomal non-syndromic agammaglobulinemia (ORPHA:33110, very frequent)
- NKX2-1 (NK2 homeobox 1): brain-lung-thyroid syndrome (OMIM:610978)
- FARSB (phenylalanyl-tRNA synthetase subunit beta): Rajab interstitial lung disease with brain calcifications 1 (OMIM:613658, 1/1)
- IL17RA (interleukin 17 receptor A): Chronic mucocutaneous candidiasis (ORPHA:1334, occasional)
- GBA1 (glucosylceramidase beta 1): Gaucher disease type II (OMIM:230900, 1/2)
- STAT1 (signal transducer and activator of transcription 1): autoimmune enteropathy and endocrinopathy - susceptibility to chronic infections syndrome (OMIM:614162, 2/5)
- CD79A (CD79a molecule): Autosomal non-syndromic agammaglobulinemia (ORPHA:33110, very frequent)
- CSF2RB (colony stimulating factor 2 receptor subunit beta): Hereditary pulmonary alveolar proteinosis (ORPHA:264675, occasional)
- PMP22 (peripheral myelin protein 22): Charcot-Marie-Tooth disease type 1E (ORPHA:90658, occasional)

Genes in whose patients this phenotype was looked for and not seen (1):
- PTCRA : immunodeficiency 126, susceptibility to (OMIM:620931, 0/1)

Further genes annotated to more specific terms (64):
- RSPH3 (radial spoke head 3)
- SLC34A2 (solute carrier family 34 member 2)
- NEK10 (NIMA related kinase 10)
- DNAH7 (dynein axonemal heavy chain 7)
- CFAP74 (cilia and flagella associated protein 74)
- ODAD2 (outer dynein arm docking complex subunit 2)
- STAT5B (signal transducer and activator of transcription 5B)
- MPZ (myelin protein zero)
- DNAL1 (dynein axonemal light chain 1)
- RSPH1 (radial spoke head component 1)
- GAS2L2 (growth arrest specific 2 like 2)
- BCOR (BCL6 corepressor)
- CFAP54 (cilia and flagella associated protein 54)
- DRC2 (dynein regulatory complex subunit 2)
- FIP1L1 (factor interacting with PAPOLA and CPSF1)
- NABP1 (nucleic acid binding protein 1)
- NUMA1 (nuclear mitotic apparatus protein 1)
- NME8 (NME/NM23 family member 8)
- CCNO (cyclin O)
- TTC12 (tetratricopeptide repeat domain 12)
- DNAI1 (dynein axonemal intermediate chain 1)
- DNAJB13 (DnaJ heat shock protein family (Hsp40) member B13)
- CFAP221 (cilia and flagella associated protein 221)
- SPEF2 (sperm flagellar and cilia associated 2)
- DRC1 (dynein regulatory complex subunit 1)
- CLXN (calaxin)
- CFAP300 (cilia and flagella associated protein 300)
- ODAD1 (outer dynein arm docking complex subunit 1)
- PML (PML nuclear body scaffold)
- CFTR (CF transmembrane conductance regulator)
- NME5 (NME/NM23 family member 5)
- NPM1 (nucleophosmin 1)
- ODAD4 (outer dynein arm docking complex subunit 4)
- DNAH5 (dynein axonemal heavy chain 5)
- HYDIN (HYDIN axonemal central pair apparatus protein)
- DNAAF1 (dynein axonemal assembly factor 1)
- CFAP298 (cilia and flagella associated protein 298)
- POT1 (protection of telomeres 1)
- BRWD1 (bromodomain and WD repeat domain containing 1)
- DNAAF11 (dynein axonemal assembly factor 11)
- ZBTB16 (zinc finger and BTB domain containing 16)
- FLT3LG (fms related receptor tyrosine kinase 3 ligand)
- ARL2BP (ARF like GTPase 2 binding protein)
- RSPH4A (radial spoke head component 4A)
- DNAAF4 (dynein axonemal assembly factor 4)
- DNAAF3 (dynein axonemal assembly factor 3)
- STK36 (serine/threonine kinase 36)
- DNAAF2 (dynein axonemal assembly factor 2)
- SPAG1 (sperm associated antigen 1)
- MCIDAS (multiciliate differentiation and DNA synthesis associated cell cycle protein)
- ZMYND10 (zinc finger MYND-type containing 10)
- DNAH1 (dynein axonemal heavy chain 1)
- RSPH9 (radial spoke head component 9)
- IRF2BP2 (interferon regulatory factor 2 binding protein 2)
- RARA (retinoic acid receptor alpha)
- RPGR (retinitis pigmentosa GTPase regulator)
- RELB (RELB proto-oncogene, NF-kB subunit)
- DNAAF5 (dynein axonemal assembly factor 5)
- FOXJ1 (forkhead box J1)
- OFD1 (OFD1 centriole and centriolar satellite protein)
- TBL1XR1 (TBL1X/Y related 1)
- DAW1 (dynein assembly factor with WD repeats 1)
- PRKAR1A (protein kinase cAMP-dependent type I regulatory subunit alpha)
- PTCRA (pre T cell antigen receptor alpha)

Identifier: HP:0012735
Synonyms: Coughing
Parent terms: is a Abnormal respiratory system physiology
Child terms with annotated genes: Productive cough (73); Nonproductive cough (6); Recurrent coughing spasms (1); Chronic cough (6)
